PMC6428815-41598 2019 41543 MOESM2 ESM.xlsx-UP ENTITIES SERPINB Vs SCR FO-Unnamed 5
Homo sapiens, Enrichr library Rummagene signatures

Study: PMC6428815
Set type: gene sets mined from supplementary tables of open-access papers
Resource: https://rummagene.com/

Labelled up (691):
AAAS, AARSD1, ABCA1, ABCF2, ABCF2-H2BK1, ABHD16A, ACP2, ACP3, ACTG2, ACTR1A, ADAMTS18, ADAMTS4, ADAT1, ADGRB1, ADM, ADPGK, AFF3, AFMID, AHSA1, AIMP2, AK1, AKR1A1, AKR1B1, AMPD3, ANG,
ANKRD33B, ANKRD37, ANTXR2, ANXA6, AP2A1, APEX1, APOE, APOLD1, AREL1, ARHGAP4, ARHGAP44, ARHGAP45, ARHGEF37, ARRB1, ARSJ, ASF1B, ASS1, ATF3, ATG13, ATP1A4, ATP5MC1, ATP6V0A4, ATP6V0D1, ATP6V0E2, ATP8B3,
B9D1, BACE1, BAMBI, BCAT2, BCL2A1, BET1, BIRC3, BMP2, BMP6, BNIP1, BPNT1, BRI3BP, BRPF1, CABLES1, CACNA1A, CACNG7, CAPN15, CBFA2T2, CC2D1B, CCDC148, CCDC167, CCDC180, CCDC191, CCDC30, CCDC62,
CCL18, CCL20, CCL3, CCL3L1, CCL3L3, CCL4, CCL4L1, CCL4L2, CCND3, CCNG2, CCT3, CCT7, CD2BP2, CD33, CD44, CDC123, CDC20, CDC25A, CDCA4, CDK13, CFAP20DC, CH25H, CHD5, CHMP7, CHN1,
CIAPIN1, CLCN2, CLEC2D, CLK1, CLPB, CMTR1, CNPY3, COA3, COL4A6, COLEC11, COPS9, COQ9, COX4I1, CPLX3, CRIP1, CRK, CRYBG3, CSAD, CSF2, CSRP1, CTNNBIP1, CTPS1, CUEDC2, CYB5R2, CYB5R5,
CYLD, CYP1B1, CYP3A43, CYP3A5, DAG1, DBNL, DCAF11, DCN, DCTD, DCTN3, DCTPP1, DENND2B, DEPDC5, DHCR24, DHCR7, DHRS11, DMBT1, DMTN, DNAJC17, DNER, DOCK8, DRD4, DSCC1, DTX3, DUOXA1,
DYDC2, E2F1, E2F2, EDC3, EDF1, EEF2KMT, EFS, EGR1, EI24, EIF2B4, EIF4A1, ELOA, ELOVL1, ELP6, ENKUR, ERG28, ERGIC3, ERP29, ERRFI1, ETV3, EVC, EXOSC7, F3, FA2H, FAH,
FAHD2A, FAHD2B, FAM107B, FAM13A, FAM32A, FAM3B, FAM43A, FAM86B1, FAM86B2, FBF1, FBLN1, FBN1, FBXL14, FBXO28, FBXW10, FBXW10B, FEN1, FHL3, FIG4, FIS1, FITM2, FLAD1, FMO5, FNBP1L, FOXM1,
FOXRED1, FOXS1, FSD1L, FTL, GALNT18, GAPDH, GATB, GBA1, GCAT, GCDH, GGN, GINS2, GMFG, GNAT1, GNL3L, GPR155, GPR84, GRB14, GSTK1, GSTZ1, GTF2H4, GTF2IRD2, GTF2IRD2B, GTSE1, H2BC11,
H3C13, H3C14, H3C15, H3C2, HADHA, HBE1, HCAR2, HCAR3, HERC2, HILPDA, HIVEP2, HLA-DMA, HMCN2, HNRNPAB, HSD17B10, HSPA8, HTR4, ICAM5, ID2, IDH1, IDH3B, IFIT3, IFRD2, IFT46, IGFBP5,
IGIP, IGLL1, IGLL5, IGSF8, IKZF2, IL13RA2, IL1A, IL1B, IL1RN, IL23A, IL33, IL36B, IL6, ILF3, ILK, ILKAP, IMP4, IMPA2, INO80C, INTS4, IRAK2, ISG20L2, ITGA3, ITGA5, JAM2,
JMJD7, KCNQ2, KDM7A, KIAA0408, KIAA0930, KIRREL3, KLHDC4, KRTAP19-1, KRTAP19-3, KRTAP19-5, KRTAP19-6, KRTAP5-10, KRTAP5-2, KRTAP5-7, KRTAP6-1, KRTAP6-2, KRTAP6-3, L3MBTL2, LCE1B, LCE1C, LCE1E, LCMT1, LCP1, LDLRAP1, LOX,
LPAR1, LRCH2, LRR1, LRRC66, LRRC7, LSM2, LUM, LY6K, LYRM4, MANBAL, MAP2K3, MAPKAPK3, MC5R, MCAM, MCAT, MCM10, MCM2, MCM4, MCM5, MCRS1, MECR, MED11, MED22, MEFV, METTL9,
MIF4GD, MKNK1, MLX, MME, MMP10, MMP19, MMP9, MOCS1, MPV17L2, MRM1, MRPL17, MRPS18A, MRPS7, MRTFB, MSTO1, MT-ATP6, MT-ATP8, MT1X, MT2A, MTG1, MTMR3, MTSS1, MUC20, MXI1, NAA10,
NAGK, NAMPT, NAT10, NAV3, NAXE, NDUFA13, NDUFS8, NELFCD, NEU4, NEURL3, NFATC4, NFKBIA, NFKBIB, NGEF, NINJ1, NKIRAS2, NLRP3, NMRAL1, NOG, NOL6, NOMO1, NOMO2, NOMO3, NOP16, NOP2,
NOP56, NPR3, NR3C1, NR4A3, NR5A2, NRM, NRN1L, NSMCE1, NSUN4, NSUN5, NSUN5P2, NTF3, NTNG2, NUBP1, NUP58, NUP93, NUTF2, OAS1, OCA2, OGA, OR10H1, OR10H2, OR10H5, OR9Q1, ORC6,
OSGIN2, OSMR, OTUD7B, OTULIN, PAG1, PARD6A, PARP1, PARP12, PATZ1, PCBP2, PCED1A, PCMT1, PCSK7, PCYT2, PDE2A, PDE4DIP, PDGFRA, PDZK1IP1, PEBP1, PEF1, PFAS, PGAM5, PGD, PGM2L1, PHB2,
PHKG2, PIGL, PIK3C2B, PILRB, PIR, PIWIL4, PKIB, PKN3, PLA2G4C, PLA2G4D, PLEK2, PLEKHA6, PLEKHB2, PLEKHG4, PLIN2, PLK1, PLP2, PLXND1, PMF1, PMF1-BGLAP, POLA2, POLE2, POLR1E, POLR2F, POLR2I,
POLR3G, POLR3K, PPARGC1B, PPIB, PPIE, PPM1F, PPM1G, PPP1R3E, PPP1R7, PPP2R2C, PPP3CC, PPP4R4, PRDM1, PRDX2, PREB, PRKAR1B, PRMT5, PRPF8, PRPS1, PRSS1, PRSS2, PRSS3, PRSS3P2, PSAT1, PSEN1,
PSMA7, PSMB2, PSMB5, PSMB8, PSMB9, PSMC4, PSMC5, PSMD13, PTBP1, PTGES3L-AARSD1, PTGFR, PTGS2, PTPN18, PVR, PXYLP1, PYCR2, PYCR3, QRICH2, RAB29, RACK1, RANGRF, RARG, RASA4, RASA4B, RASD1,
RASSF4, RBM4, RBM42, RECQL5, RFT1, RFX8, RGS2, RHCG, RNASE1, RNF122, RNF167, RNF223, RNFT2, RPLP0, RPLP0P6, RPN1, RPS3, RPS6KA1, RPS6KA4, RRP7A, RRP7BP, RTN4IP1, RUVBL1, S1PR3, S1PR4,
SAMM50, SCLY, SDF2L1, SDHA, SDHAF2, SDHB, SDHC, SEC13, SEC24A, SELENOW, SENP3, SERPINB2, SERPINB3, SERPINB4, SERPIND1, SESN2, SF3B2, SIGLEC6, SIPA1L3, SLAMF8, SLAMF9, SLC12A9, SLC1A5, SLC22A15, SLC25A15,
SLC25A19, SLC25A20, SLC25A33, SLC2A6, SLC31A1, SLC35A4, SLC35B2, SLC35E3, SLC35F3, SLC35F6, SLC39A3, SLC4A11, SLC52A1, SLC52A2, SLC5A12, SLC5A6, SLC7A11, SMAD9, SMARCB1, SMARCD2, SNRNP25, SNU13, SORD, SORL1, SOWAHC,
SPHK2, SPINK1, SPINK4, SRP68, SRRT, STC1, STIP1, STOML2, STRA6, STYXL1, SUGP2, SYCE2, SYT7, TACC3, TACO1, TAF9B, TAGLN2, TAOK2, TAS2R19, TAS2R20, TAS2R30, TAS2R31, TAS2R33, TAS2R36, TAS2R43,
TAS2R45, TAS2R46, TAS2R50, TCHP, TEAD4, TET2, TFDP1, TFDP3, TFEB, TFF2, THADA, THBS1, THBS4, THOC5, TIMM23, TIMM23B, TLE3, TLR2, TMEM147, TMEM179B, TMEM208, TMEM62, TMEM63C, TMEM71, TMEM97,
TNF, TNFAIP2, TNFAIP3, TNFAIP6, TNFAIP8, TNFRSF10A, TNFRSF10B, TNFRSF10C, TNFRSF10D, TNFRSF11A, TNFRSF25, TNFSF10, TNMD, TNXA, TNXB, TOR3A, TRAF1, TRAPPC1, TRAPPC12, TREM1, TRIM33, TRIM6, TRPM2, TSFM, TTC38,
TUBA1A, TUBA1C, TUBB, TUBD1, TXNIP, TXNL4B, U2AF1L4, UBD, UBE2L6, ULBP1, ULBP2, ULBP3, UNC5B, USB1, UTF1, VAMP5, VGF, VPS11, VPS25, VSIG4, VSTM4, WASF2, WDR4, WDR55, WDR82,
WDR86, WHR1, WNT5B, XRN2, ZBTB1, ZBTB24, ZC3H12C, ZC3H13, ZC3H18, ZEB2, ZMAT3, ZMYM2, ZMYND19, ZNF251, ZNF687, ZNF880
